# positive regulation of relaxation of smooth muscle

Organism: Mus musculus
Source: Gene Ontology annotations
Aspect: biological process
Evidence codes: ISO sequence orthology

Any process that activates or increases the frequency, rate or extent of relaxation of smooth muscle.

Genes annotated directly (2):
- Npr3 (natriuretic peptide receptor 3): involved in, ISO
- Pawr (pro-apoptotic WT1 regulator): involved in, ISO

Further genes annotated to more specific terms (1):
- Abcc8 (ATP-binding cassette, sub-family C member 8)

Identifier: GO:1901082
Synonyms: activation of smooth muscle relaxation; positive regulation of smooth muscle relaxation; up regulation of relaxation of smooth muscle; up regulation of smooth muscle relaxation; up-regulation of relaxation of smooth muscle; up-regulation of smooth muscle relaxation
Parent terms: is a positive regulation of relaxation of muscle; is a regulation of relaxation of smooth muscle
Regulates: positively regulates relaxation of smooth muscle
Child terms with annotated genes: positive regulation of uterine smooth muscle relaxation (1)
